Nr2f1 (nuclear receptor subfamily 2, group F, member 1)
Mus musculus, DoRothEA

Confidence scale: A (highest, curated) to E (lowest, predicted from motifs or co-expression)

Confidence C, negative mode of regulation (6):
- Agt (angiotensinogen)
- Apoa2 (apolipoprotein A-II)
- Apoc3 (apolipoprotein C-III)
- Cyp19a1 (cytochrome P450, family 19, subfamily a, polypeptide 1)
- Epo (erythropoietin)
- Lhcgr (luteinizing hormone/choriogonadotropin receptor)

Confidence C, positive mode of regulation (62):
Abca2 Adap1 Adgrg1 Agpat3 Ahdc1 Arhgef1 Arhgef2 Arhgef4 Atp11a Atp2b3 Begain Brsk2 Col27a1 Col5a1 Cpne7 Crb2 Ctbp2 Ctif Ehmt1 Fbln1 Fgd5 Flt4 Fscn1 Gdpd5 Gpsm1
Gramd4 Hdac7 Iqsec1 Kazn Kcnab2 Kif21b Lingo1 Lrp1 Mad1l1 Mideas Myo18a Nek6 Nrxn2 Osbpl5 Pak4 Palm Pdxk Pepd Phactr3 Plxna2 Plxnd1 Prkar1b Rhbdf2 Ripor3 Ror2
Sdk2 Sulf2 Sult2b1 Synj2 Tacc2 Tnk2 Top1mt Tpcn1 Ubac1 Unkl Zfp469 Zfyve28
